Organism: Homo sapiens
Source: Harmonizome dataset PFOCR Pathway Figure Associations 2023
Set type: pathway

Genes (10):
IL13 TGFB1 STAT3 ADM IFNG APP IL4 IL6ST IL13RA2 RHD

Set: PMC3001886__F5
Coxiella burnetii, the Agent of Q Fever, Replicates within Trophoblasts and Induces a Unique Transcriptional Response (Pathway Figure Optical Character Recognition, )
Study: PMC3001886
Link: https://pfocr.wikipathways.org/figures/PMC3001886__F5.html
